Organism: Drosophila melanogaster
Source: Gene Ontology annotations
Aspect: molecular function
Evidence codes: ISM sequence model

Genes annotated directly (13):
- tRNA:Glu-CTC-2-3 (transfer RNA:Glutamic acid-CTC 2-3): enables, ISM PMID:26673694
- tRNA:Glu-CTC-1-1 (transfer RNA:Glutamic acid-CTC 1-1): enables, ISM PMID:26673694
- tRNA:Glu-CTC-3-7 (transfer RNA:Glutamic acid-CTC 3-7): enables, ISM PMID:26673694
- tRNA:Glu-CTC-3-1 (transfer RNA:Glutamic acid-CTC 3-1): enables, ISM PMID:26673694
- tRNA:Glu-CTC-2-2 (transfer RNA:Glutamic acid-CTC 2-2): enables, ISM PMID:26673694
- tRNA:Glu-CTC-3-9 (transfer RNA:Glutamic acid-CTC 3-9): enables, ISM PMID:26673694
- tRNA:Glu-CTC-3-4 (transfer RNA:Glutamic acid-CTC 3-4): enables, ISM PMID:26673694
- tRNA:Glu-CTC-3-5 (transfer RNA:Glutamic acid-CTC 3-5): enables, ISM PMID:26673694
- tRNA:Glu-CTC-3-3 (transfer RNA:Glutamic acid-CTC 3-3): enables, ISM PMID:26673694
- tRNA:Glu-CTC-3-8 (transfer RNA:Glutamic acid-CTC 3-8): enables, ISM PMID:26673694
- tRNA:Glu-CTC-3-2 (transfer RNA:Glutamic acid-CTC 3-2): enables, ISM PMID:26673694
- tRNA:Glu-CTC-3-6 (transfer RNA:Glutamic acid-CTC 3-6): enables, ISM PMID:26673694
- tRNA:Glu-CTC-2-1 (transfer RNA:Glutamic acid-CTC 2-1): enables, ISM PMID:26673694

GO term: GAG codon-amino acid adaptor activity
A triplet codon-amino acid adaptor activity that recognizes a GAG codon.
Identifier: GO:0033460
Parent terms: is a triplet codon-amino acid adaptor activity
